# Kaempherol

Organism: Homo sapiens
Source: Probes & Drugs

Targets (89):
- XDH (xanthine dehydrogenase): biochemical pActivity 5.97
- CYP3A4 (cytochrome P450 family 3 subfamily A member 4): biochemical pActivity 5.1
- KMT2A (lysine methyltransferase 2A): biochemical pActivity 4.45
- ABCG2 (ATP binding cassette subfamily G member 2 (JR blood group)): cellular pActivity 5.27
- FLT3 (fms related receptor tyrosine kinase 3): biochemical pActivity 5.63
- PPARG (peroxisome proliferator activated receptor gamma): biochemical pActivity 4.64
- CTDSP1 (CTD small phosphatase 1): biochemical pActivity 5.0
- CSNK2A3 (casein kinase 2 alpha 3): biochemical pActivity 6.54
- MAPK10 (mitogen-activated protein kinase 10): biochemical pActivity 4.72
- MAPT (microtubule associated protein tau): biochemical pActivity 4.85
- LMNA (lamin A/C): biochemical pActivity 5.45
- ALDH1A1 (aldehyde dehydrogenase 1 family member A1): biochemical pActivity 4.45
- CDK5R1 (cyclin dependent kinase 5 regulatory subunit 1): biochemical pActivity 4.29
- HSD17B1 (hydroxysteroid 17-beta dehydrogenase 1): inhibitor; cellular pActivity 5.98
- LEF: biochemical pActivity 5.3
- CA7 (carbonic anhydrase 7): inhibitor; biochemical pActivity 7.6
- CDK1 (cyclin dependent kinase 1): biochemical pActivity 4.39
- BACE1 (beta-secretase 1): biochemical pActivity 4.83
- BCHE (butyrylcholinesterase): biochemical pActivity 4.37
- NOX4 (NADPH oxidase 4): cellular pActivity 5.92
- CSNK2B (casein kinase 2 beta): biochemical pActivity 6.54
- HIF1A (hypoxia inducible factor 1 subunit alpha): biochemical pActivity 5.8
- AR (androgen receptor): inhibitor; cellular pActivity 5.01
- PPARA (peroxisome proliferator activated receptor alpha): biochemical pActivity 4.81
- IPMK (inositol polyphosphate multikinase): biochemical pActivity 5.36
- CCNB2 (cyclin B2): biochemical pActivity 4.39
- GSK3B (glycogen synthase kinase 3 beta): biochemical pActivity 5.46
- CYP2D6 (cytochrome P450 family 2 subfamily D member 6 (gene/pseudogene)): biochemical pActivity 5.0
- AURKB (aurora kinase B): biochemical pActivity 5.39
- CCNB1 (cyclin B1): biochemical pActivity 4.39
- MPO (myeloperoxidase): biochemical pActivity 5.65
- SULT2A1 (sulfotransferase family 2A member 1): biochemical pActivity 4.47
- CYP2A13 (cytochrome P450 family 2 subfamily A member 13): inhibitor; biochemical pActivity 6.92
- ABCB1A: biochemical pActivity 5.17
- DPP3 (dipeptidyl peptidase 3): biochemical pActivity 4.48
- SULT1A1 (sulfotransferase family 1A member 1): biochemical pActivity 6.54
- GUSB (glucuronidase beta): biochemical pActivity 4.44
- FTO (FTO alpha-ketoglutarate dependent dioxygenase): biochemical pActivity 4.75
- ALOX5 (arachidonate 5-lipoxygenase): inhibitor; biochemical pActivity 5.57
- NEU1 (neuraminidase 1): biochemical pActivity 5.1
- ACHE (acetylcholinesterase (Yt blood group)): biochemical pActivity 4.03
- XK (X-linked Kx blood group antigen, Kell and VPS13A binding protein): biochemical pActivity 4.22
- FABI: biochemical pActivity 4.7
- GLO1 (glyoxalase I): inhibitor; biochemical pActivity 4.69
- SLCO2B1 (solute carrier organic anion transporter family member 2B1): cellular pActivity 4.39
- MAPK14 (mitogen-activated protein kinase 14): biochemical pActivity 4.74
- DYRK1A (dual specificity tyrosine phosphorylation regulated kinase 1A): biochemical pActivity 5.9
- MMP1 (matrix metallopeptidase 1): biochemical pActivity 5.64
- AKR1B1 (aldo-keto reductase family 1 member B): inhibitor; biochemical pActivity 5.0
- CYP2C9 (cytochrome P450 family 2 subfamily C member 9): biochemical pActivity 7.06
- CCNB3 (cyclin B3): biochemical pActivity 4.39
- CSNK2A2 (casein kinase 2 alpha 2): biochemical pActivity 6.54
- HPGD (15-hydroxyprostaglandin dehydrogenase): biochemical pActivity 4.55
- KDM4E (lysine demethylase 4E): biochemical pActivity 4.6
- CYP2C19 (cytochrome P450 family 2 subfamily C member 19): biochemical pActivity 5.2
- HSD17B2 (hydroxysteroid 17-beta dehydrogenase 2): biochemical pActivity 6.44; cellular pActivity 6.44
- CYP1B1 (cytochrome P450 family 1 subfamily B member 1): inhibitor; biochemical pActivity 7.35
- CYP1A2 (cytochrome P450 family 1 subfamily A member 2): biochemical pActivity 6.62
- TRPC5 (transient receptor potential cation channel subfamily C member 5): cellular pActivity 5.41
- CYP1A1 (cytochrome P450 family 1 subfamily A member 1): biochemical pActivity 6.16
- HSD17B10 (hydroxysteroid 17-beta dehydrogenase 10): biochemical pActivity 4.8
- YES1 (YES proto-oncogene 1, Src family tyrosine kinase): biochemical pActivity 5.17
- GSK3A (glycogen synthase kinase 3 alpha): biochemical pActivity 5.46
- CDK6 (cyclin dependent kinase 6): biochemical pActivity 4.66
- DAPK1 (death associated protein kinase 1): biochemical pActivity 5.0
- CDK5 (cyclin dependent kinase 5): biochemical pActivity 4.18
- CISD1 (CDGSH iron sulfur domain 1): biochemical pActivity 6.2
- GAA (alpha glucosidase): biochemical pActivity 4.22
- ABCC1 (ATP binding cassette subfamily C member 1 (ABCC1 blood group)): cellular pActivity 5.62
- AHR (aryl hydrocarbon receptor): biochemical pActivity 7.55
- ESRRA (estrogen related receptor alpha): cellular pActivity 5.02
- MEN1 (menin 1): biochemical pActivity 4.45
- RPS6KA3 (ribosomal protein S6 kinase A3): cellular pActivity 5.77
- APP (amyloid beta precursor protein): biochemical pActivity 4.12
- HSD17B8 (hydroxysteroid 17-beta dehydrogenase 8): biochemical pActivity 5.4
- DPP4 (dipeptidyl peptidase 4): biochemical pActivity 5.18
- TYR (tyrosinase): biochemical pActivity 5.1
- EGFR (epidermal growth factor receptor): inhibitor; biochemical pActivity 6.07
- ALOX15 (arachidonate 15-lipoxygenase): inhibitor; biochemical pActivity 5.05; cellular pActivity 5.66
- SLC2A1 (solute carrier family 2 member 1): cellular pActivity 5.4
- IP6K2 (inositol hexakisphosphate kinase 2): biochemical pActivity 5.6
- CA12 (carbonic anhydrase 12): biochemical pActivity 6.84
- PIM1 (Pim-1 proto-oncogene, serine/threonine kinase): biochemical pActivity 5.89
- CA2 (carbonic anhydrase 2): biochemical pActivity 5.02
- PSMB5 (proteasome 20S subunit beta 5): cellular pActivity 4.97
- POLH (DNA polymerase eta): biochemical pActivity 4.9
- ABCB1 (ATP binding cassette subfamily B member 1): biochemical pActivity 5.17
- HDAC6 (histone deacetylase 6): biochemical pActivity 5.77
- CSNK2A1 (casein kinase 2 alpha 1): biochemical pActivity 6.54
